Walker-Warburg syndrome
Xenopus tropicalis, Alliance of Genome Resources disease annotations

A congenital muscular dystrophy that is characterized by hypotonia, seizures, severe intellectual and developmental disability, eye abnormalities and early death and has material basis in mutations in multiple genes including POMT1, POMT2, ISPD, FKTN, FKRP, and LARGE1.

Identifier: DOID:0050560
Synonyms: alpha dystroglycanopathies; Chemke syndrome; MEB (Muscle-Eye-Brain) Syndrome; Muscle Eye Brain Disease; Muscle-Eye-Brain Diseases; Muscular Dystrophy, Limb-Girdle, Autosomal Recessive, With Mental Retardation
Parent terms: is a congenital muscular dystrophy; is a autosomal recessive disease; is a syndrome; is a Hereditary Eye Diseases; is a Cobblestone Lissencephaly
Child terms with annotated genes: congenital muscular dystrophy-dystroglycanopathy type A (14)
Evidence codes: IEA electronic annotation

Associated genes (9):
- b4gat1 (beta-1,4-glucuronyltransferase 1): implicated via orthology, IEA based on b4gat1 (Dre)
- col4a1 (collagen, type IV, alpha 1): implicated via orthology, IEA based on Col4a1 (Mmu)
- crppa (CDP-L-ribitol pyrophosphorylase A): implicated via orthology, IEA based on crppa (Dre)
- fkrp (fukutin related protein): implicated via orthology, IEA based on FKRP (Hsa)
- fktn (fukutin): implicated via orthology, IEA based on FKTN (Hsa)
- pomgnt1 (protein O-linked mannose N-acetylglucosaminyltransferase 1 (beta 1,2-)): implicated via orthology, IEA based on POMGNT1 (Hsa), Pomgnt1 (Mmu)
- pomt1 (protein-O-mannosyltransferase 1): implicated via orthology, IEA based on PMT4 (Sce), POMT1 (Hsa), rt (Dme)
- pomt2 (protein-O-mannosyltransferase 2): implicated via orthology, IEA based on POMT2 (Hsa), tw (Dme)
- rxylt1 (ribitol xylosyltransferase 1): implicated via orthology, IEA based on rxylt1 (Dre)

Further genes annotated to more specific terms (6):
- b3galnt2 (beta-1,3-N-acetylgalactosaminyltransferase 2)
- dag1 (dystroglycan 1)
- gmppb (GDP-mannose pyrophosphorylase B)
- large1 (LARGE xylosyl- and glucuronyltransferase 1)
- pomgnt2 (protein O-linked mannose N-acetylglucosaminyltransferase 2 (beta 1,4-))
- pomk (protein-O-mannose kinase)
